Organism: Homo sapiens
Source: Harmonizome dataset GO Molecular Function Annotations 2015
Set type: molecular function

Genes (695):
AASS, ABCC4, ACAA1, ACAD10, ACAD11, ACAD8, ACAD9, ACADL, ACADM, ACADS, ACADSB, ACADVL, ACOX1, ACOX2, ACOX3, ACOXL, ADH1A, ADH1B, ADH1C, ADH4, ADH5, ADH6, ADH7, ADHFE1, ADI1,
ADO, AGMO, AGPS, AIFM1, AIFM2, AIFM3, AKR1A1, AKR1B1, AKR1B10, AKR1B15, AKR1C1, AKR1C2, AKR1C3, AKR1C4, AKR1D1, AKR1E2, AKR7A2, AKR7A3, ALDH16A1, ALDH18A1, ALDH1A1, ALDH1A2, ALDH1A3, ALDH1B1, ALDH1L1,
ALDH1L2, ALDH2, ALDH3A1, ALDH3A2, ALDH3B1, ALDH3B2, ALDH4A1, ALDH5A1, ALDH6A1, ALDH7A1, ALDH8A1, ALDH9A1, ALKBH1, ALKBH2, ALKBH3, ALKBH4, ALKBH5, ALKBH6, ALKBH7, ALKBH8, ALOX12, ALOX12B, ALOX15, ALOX15B, ALOX5,
ALOX5AP, ALOXE3, AOC1, AOC2, AOC3, AOX1, APEX1, ASPDH, ASPH, ASPHD1, ASPHD2, BBOX1, BCKDHA, BCKDHB, BCO1, BCO2, BDH1, BDH2, BLVRA, BLVRB, BMP2, CAT, CBR1, CBR3, CBR4,
CCS, CDO1, CH25H, CHCHD4, CHDH, CLIC2, COA6, COQ6, COX10, COX11, COX15, COX4I1, COX4I2, COX5A, COX5B, COX6A1, COX6A2, COX6B1, COX6B2, COX6C, COX7A1, COX7A2, COX7A2L, COX7B, COX7B2,
COX7C, COX8A, COX8C, COXFA4, CP, CPOX, CREG1, CREG2, CRYL1, CRYM, CRYZ, CRYZL1, CTBP1, CTBP2, CYB561, CYB561A3, CYB5A, CYB5R1, CYB5R2, CYB5R3, CYB5R4, CYB5R5, CYBA, CYBB, CYBRD1,
CYGB, CYP11A1, CYP11B1, CYP11B2, CYP17A1, CYP19A1, CYP1A1, CYP1A2, CYP1B1, CYP20A1, CYP21A2, CYP24A1, CYP26A1, CYP26B1, CYP26C1, CYP27A1, CYP27B1, CYP27C1, CYP2A13, CYP2A6, CYP2A7, CYP2B6, CYP2C18, CYP2C19, CYP2C8,
CYP2C9, CYP2D6, CYP2E1, CYP2F1, CYP2J2, CYP2R1, CYP2S1, CYP2U1, CYP2W1, CYP39A1, CYP3A4, CYP3A43, CYP3A5, CYP3A7, CYP46A1, CYP4A11, CYP4A22, CYP4B1, CYP4F11, CYP4F12, CYP4F2, CYP4F22, CYP4F3, CYP4F8, CYP4V2,
CYP4X1, CYP4Z1, CYP51A1, CYP7A1, CYP7B1, CYP8B1, D2HGDH, DAO, DBH, DCT, DCXR, DDO, DECR1, DECR2, DEGS1, DEGS2, DHCR24, DHCR7, DHDH, DHFR, DHFR2, DHODH, DHRS1, DHRS11, DHRS12,
DHRS13, DHRS2, DHRS3, DHRS4, DHRS7, DHRS7B, DHRS7C, DHRS9, DHRSX, DHTKD1, DIO1, DIO2, DIO3, DLD, DMGDH, DNAJC10, DOHH, DPYD, DUOX1, DUOX2, DUS1L, DUS2, DUS3L, DUS4L, ECSIT,
EGLN1, EGLN2, EGLN3, EHHADH, ENOX1, ENOX2, EPX, ERO1A, ERO1B, ETFA, ETFDH, ETHE1, F8, FA2H, FADS1, FADS2, FADS3, FADS6, FAR1, FAR2, FASN, FAXDC2, FDFT1, FDXR, FMO1,
FMO2, FMO3, FMO4, FMO5, FOXRED1, FOXRED2, FRRS1, FTH1, FTMT, FTO, FXN, G6PD, GAPDH, GAPDHS, GCDH, GFER, GFOD1, GFOD2, GFUS, GLDC, GLRX, GLRX2, GLRX3, GLRX5, GLUD1,
GLUD2, GLYR1, GMPR, GMPR2, GPD1, GPD1L, GPD2, GPX1, GPX2, GPX3, GPX4, GPX5, GPX6, GPX7, GPX8, GRHPR, GRXCR1, GSR, GSTK1, GSTO1, GSTO2, GSTT1, GSTZ1, H6PD, HAAO,
HADH, HADHA, HADHB, HAO1, HAO2, HBB, HEPH, HEPHL1, HGD, HHIP, HHIPL1, HHIPL2, HIBADH, HIF1AN, HMGCR, HMOX1, HMOX2, HPD, HPDL, HPGD, HR, HSD11B1, HSD11B1L, HSD11B2, HSD17B1,
HSD17B10, HSD17B11, HSD17B12, HSD17B13, HSD17B14, HSD17B2, HSD17B3, HSD17B4, HSD17B6, HSD17B7, HSD17B8, HSD3B1, HSD3B2, HSD3B7, HSDL1, HSDL2, HTATIP2, IDH1, IDH2, IDH3A, IDH3B, IDH3G, IDO1, IDO2, IFI30,
IL4I1, IMPDH1, IMPDH2, IPCEF1, IVD, IYD, JMJD1C, JMJD6, KCNAB1, KCNAB2, KDM1A, KDM1B, KDM2A, KDM2B, KDM3A, KDM3B, KDM4A, KDM4B, KDM4C, KDM4D, KDM4E, KDM5A, KDM5B, KDM5C, KDM5D,
KDM6A, KDM6B, KDM7A, KDM8, KDSR, KIAA1191, KMO, L2HGDH, LBR, LDHA, LDHAL6A, LDHAL6B, LDHB, LDHC, LDHD, LIPF, LOX, LOXL1, LOXL2, LOXL3, LOXL4, LPO, LTAP1, LTC4S, MAOA,
MAOB, MDH1, MDH1B, MDH2, ME1, ME2, ME3, MECR, MGST1, MGST2, MGST3, MICAL1, MICAL2, MICAL3, MIOX, MOXD1, MPO, MSMO1, MSRA, MSRB1, MSRB2, MSRB3, MT-CO1, MT-CO2, MT-CO3,
MT-CYB, MT-ND1, MT-ND2, MT-ND3, MT-ND4, MT-ND4L, MT-ND5, MT-ND6, MTARC1, MTARC2, MTHFD1, MTHFD1L, MTHFD2, MTHFD2L, MTHFR, MTRR, NCF1, NDOR1, NDUFA1, NDUFA10, NDUFA12, NDUFA13, NDUFA2, NDUFA3, NDUFA5,
NDUFA6, NDUFA7, NDUFA8, NDUFA9, NDUFAB1, NDUFAF2, NDUFB1, NDUFB10, NDUFB2, NDUFB3, NDUFB4, NDUFB5, NDUFB6, NDUFB7, NDUFB8, NDUFB9, NDUFC1, NDUFC2, NDUFC2-KCTD14, NDUFS1, NDUFS2, NDUFS3, NDUFS4, NDUFS5, NDUFS6,
NDUFS7, NDUFS8, NDUFV1, NDUFV2, NDUFV3, NLRP11, NNT, NOS1, NOS2, NOS3, NOX1, NOX3, NOX4, NOX5, NOXRED1, NQO1, NQO2, NSDHL, NXN, ODR4, OGDH, OGDHL, OGFOD1, OGFOD2, OGFOD3,
OXNAD1, OXR1, P3H1, P3H2, P3H3, P4HA1, P4HA2, P4HA3, P4HB, P4HTM, PAH, PAM, PAOX, PARK7, PAX2, PCBD1, PCBD2, PCYOX1, PCYOX1L, PDHA1, PDHA2, PDHB, PDIA2, PDIA3, PDIA5,
PDILT, PDPR, PECR, PGD, PHF2, PHF8, PHGDH, PHYH, PHYHD1, PIPOX, PIR, PLOD1, PLOD2, PLOD3, PNPO, POR, PPOX, PRDX1, PRDX2, PRDX3, PRDX4, PRDX5, PRDX6, PRODH, PRODH2,
PRXL2B, PTGES2, PTGIS, PTGR1, PTGR2, PTGR3, PTGS1, PTGS2, PXDN, PXDNL, PYCR1, PYCR2, PYCR3, PYROXD1, PYROXD2, QDPR, QSOX1, QSOX2, RDH10, RDH11, RDH12, RDH13, RDH14, RDH16, RDH5,
RDH8, RETSAT, RFESD, RIOX1, RIOX2, RNLS, RRM1, RRM2, RRM2B, RSAD1, RTN4IP1, SARDH, SC5D, SCCPDH, SCD, SCD5, SDHA, SDHB, SDHC, SDHD, SDR16C5, SDR39U1, SDR42E1, SDR9C7, SH3BGRL3,
SMOX, SNCA, SOD1, SOD2, SOD3, SORD, SPR, SQLE, SQOR, SRD5A1, SRD5A2, SRD5A3, SRXN1, STAB1, STAB2, STEAP1, STEAP1B, STEAP2, STEAP3, STEAP4, SUMF1, SUOX, SURF1, TBXAS1, TDO2,
TECR, TECRL, TET1, TET2, TET3, TH, TM7SF2, TMLHE, TMX1, TP53I3, TPH1, TPH2, TPO, TXN, TXN2, TXNDC12, TXNDC17, TXNDC2, TXNDC8, TXNL1, TXNRD1, TXNRD2, TXNRD3, TYR, TYRP1,
TYW1, TYW1B, TYW5, UEVLD, UGDH, UQCR10, UQCR11, UQCRC1, UQCRFS1, UQCRH, UQCRQ, UTY, VAT1, VAT1L, VCAM1, VKORC1, VKORC1L1, WDR93, WWOX, XDH

Set: oxidoreductase activity
Catalysis of an oxidation-reduction (redox) reaction, a reversible chemical reaction in which the oxidation state of an atom or atoms within a molecule is altered. One substrate acts as a hydrogen or electron donor and becomes oxidized, while the other acts as hydrogen or electron acceptor and becomes reduced. (Gene Ontology, GO_0016491)
Link: http://amigo.geneontology.org/amigo/term/GO:0016491
